Organism: Saccharomyces cerevisiae S288C
Source: Alliance of Genome Resources disease annotations
Evidence codes: IEA electronic annotation

Associated genes (2):
- YPT31 (Rab family GTPase YPT31): implicated via orthology, IEA based on RAB11B (Hsa)
- YPT32 (Rab family GTPase YPT32): implicated via orthology, IEA based on RAB11B (Hsa)

Disease: neurodevelopmental disorder with ataxic gait, absent speech, and decreased cortical white matter
An autosomal dominant intellectual developmental disorder characterized by severely delayed psychomotor development apparent from infancy including delayed and difficulty walking, intellectual disability, and absent speech; decreased cortical white matter often with other brain anomalies; and variable additional features including hip dysplasia, tapering fingers, and seizures that has material basis in heterozygous mutation in the RAB11B gene on chromosome 19p13.
Identifier: DOID:0070753
Synonyms: NDAGSCW; RAB11B-RELATED CONDITION
Parent terms: is a autosomal dominant intellectual developmental disorder; is a Leukoencephalopathies
